Disease: autosomal dominant nonsyndromic deafness 5
Species: Homo sapiens
Database: Rat Genome Database disease ontology annotations
Description: An autosomal dominant nonsyndromic deafness that is characterized by postlingual onset in the first decade of life and high frequency progressive hearing loss, and has material basis in heterozygous mutation in the gasdermin E (GSDME) gene on chromosome 7p15.
Identifier: DOID:0110575
Synonyms: autosomal dominant deafness 5; AUTOSOMAL DOMINANT NONSYNDROMIC HEARING LOSS 5; DFNA5; GSDME-RELATED CONDITION
Parent terms: is a autosomal dominant nonsyndromic deafness
Evidence codes: EXP inferred from experiment; IAGP association of genotype and phenotype

Genes annotated directly (2):
- GSDME (gasdermin E): EXP from CTD; IAGP from ClinVar; IAGP from OMIM; 8 more
- KCNQ4 (potassium voltage-gated channel subfamily Q member 4): IAGP from ClinVar PMID:27081546
